# septin ring

Organism: Saccharomyces cerevisiae S288C
Source: Gene Ontology annotations
Aspect: cellular component
Evidence codes: IBA biological aspect of ancestor; IC inferred by curator; IDA direct assay; IEA electronic annotation

A tight ring-shaped structure that forms in the division plane at the site of cytokinesis; composed of members of the conserved family of filament-forming proteins called septins as well as septin-associated proteins. This type of septin structure is observed at the bud neck of budding fungal cells, at the site of cell division in animal cells, at the junction between the mother cell and a pseudohyphal projection, and also within hyphae of filamentous fungi at sites where a septum will form.

Genes annotated directly (9):
- BNI4 (Bni4p): located in, IDA PMID:15901837; IDA PMID:9314530
- CDC3 (septin CDC3): is active in, IBA | located in, IEA
- CDC42 (Rho family GTPase CDC42): located in, IDA PMID:23906065
- GIN4 (protein kinase GIN4): located in, IEA
- HSL1 (protein kinase HSL1): located in, IEA
- KCC4 (serine/threonine protein kinase): located in, IDA PMID:15901837; IEA
- NAP1 (histone chaperone NAP1): located in, IEA
- SIZ1 (SUMO ligase SIZ1): located in, IDA PMID:11587849
- SMT3 (SUMO family protein SMT3): is active in, IBA | located in, IDA PMID:10364461; IDA PMID:10579719

Genes annotated directly: is active in, IBA (6):
CDC11 CDC12 SHS1 SPR28 SPR3 CDC10

Complexes and other annotated entities (1):
- Gin4 serine/threonine kinase complex: located in, IC PMID:12058072

Further genes annotated to more specific terms (8):
AXL2 BNI5 ELM1 HOF1 HSL7 SNF1 SYP1 UTR2

Identifier: GO:0005940
Parent terms: is a septin cytoskeleton; part of cytoskeleton; part of cell cortex
Child terms with annotated genes: cellular bud neck septin ring (16)
